endosome lumen
Mus musculus, Gene Ontology annotations

The volume enclosed by the membrane of an endosome.

Identifier: GO:0031904
Parent terms: is a intracellular organelle lumen; part of endosome
Child terms with annotated genes: early endosome lumen (2); late endosome lumen (2); recycling endosome lumen (1)
Aspect: cellular component
Evidence codes: EXP inferred from experiment; IDA direct assay; IEA electronic annotation; ISO sequence orthology; ISS sequence or structural similarity; TAS traceable author statement

Genes annotated directly (11):
- Ptpn2 (protein tyrosine phosphatase, non-receptor type 2): is active in, IDA PMID:12612081 | located in, IEA
- Lrp2 (low density lipoprotein receptor-related protein 2): located in, IEA; ISO
- Il12b (interleukin 12b): located in, TAS; IEA
- Ptpn1 (protein tyrosine phosphatase, non-receptor type 1): is active in, IDA PMID:23639442 | located in, IEA
- Il12a (interleukin 12a): located in, TAS
- Ngf (nerve growth factor): located in, EXP PMID:20036257; IEA
- Ide (insulin degrading enzyme): is active in, IDA PMID:27703010
- Prf1 (perforin 1 (pore forming protein)): located in, ISS; IEA; ISO
- Lrpap1 (low density lipoprotein receptor-related protein associated protein 1): located in, ISS; IEA; ISO
- Ctsd (cathepsin D): is active in, IDA PMID:27703010
- Cd63 (CD63 antigen): located in, IEA; ISO

Further genes annotated to more specific terms (4):
Ctss Hspa8 Gapdh Pdlim4
